Disease: IgA vasculitis
Species: Rattus norvegicus
Database: Alliance of Genome Resources disease annotations
Description: A hypersensitivity vasculitis that is characterized by purpura (purplish plaques), arthralgia, gastrointestinal upset, and/or glomerulonephritis, and may be related to increased immune response following an infection.
Identifier: DOID:11123
Synonyms: allergic purpura; Anaphylactoid Purpura; autoimmune purpura; Hemorrhagic Vasculitis; Henoch Purpura; Henoch-Schoenlein purpura
Parent terms: is a purpura; is a vascular hemostatic disease; is a hypersensitivity vasculitis
Evidence codes: IEA electronic annotation

Associated genes (16):
- Ace (angiotensin I converting enzyme): implicated via orthology, IEA based on ACE (Hsa)
- Agt (angiotensinogen): implicated via orthology, IEA based on AGT (Hsa)
- Ccl12 (C-C motif chemokine ligand 12): implicated via orthology, IEA based on CCL2 (Hsa) | marker via orthology, IEA based on CCL2 (Hsa)
- Ccl2 (C-C motif chemokine ligand 2): implicated via orthology, IEA based on CCL2 (Hsa) | marker via orthology, IEA based on CCL2 (Hsa)
- Cd86 (CD86 molecule): implicated via orthology, IEA based on CD86 (Hsa)
- Hmox1 (heme oxygenase 1): marker via orthology, IEA based on HMOX1 (Hsa)
- Igf1 (insulin-like growth factor 1): marker via orthology, IEA based on IGF1 (Hsa)
- Il1rn (interleukin 1 receptor antagonist): implicated via orthology, IEA based on IL1RN (Hsa)
- Il27 (interleukin 27): marker via orthology, IEA based on IL27 (Hsa)
- Il5 (interleukin 5): marker via orthology, IEA based on IL5 (Hsa)
- Kng1 (kininogen 1): marker via orthology, IEA based on KNG1 (Hsa)
- Kng2l1 (kininogen 2-like 1): marker via orthology, IEA based on KNG1 (Hsa)
- Mefv (MEFV innate immunity regulator, pyrin): implicated via orthology, IEA based on MEFV (Hsa)
- Plat (plasminogen activator, tissue type): marker via orthology, IEA based on PLAT (Hsa)
- Pon1 (paraoxonase 1): implicated via orthology, IEA based on PON1 (Hsa)
- RT1-Ba (RT1 class II, locus Ba): implicated via orthology, IEA based on HLA-DQA1 (Hsa)
